low-density lipoprotein particle receptor catabolic process
Mus musculus, Gene Ontology annotations

The chemical reactions and pathways resulting in the breakdown of a low-density lipoprotein particle receptor molecule, a macromolecule that undergoes combination with a hormone, neurotransmitter, drug or intracellular messenger to initiate a change in cell function.

Identifier: GO:0032802
Synonyms: LDL receptor breakdown; LDL receptor catabolic process; LDL receptor degradation; low-density lipoprotein receptor breakdown; low-density lipoprotein receptor catabolic process; low-density lipoprotein receptor catabolism
Parent terms: is a protein catabolic process; is a low-density lipoprotein receptor particle metabolic process; is a receptor catabolic process
Aspect: biological process
Evidence codes: IEA electronic annotation; ISO sequence orthology; ISS sequence or structural similarity

Genes annotated directly (1):
- Pcsk9 (proprotein convertase subtilisin/kexin type 9): involved in, ISS; IEA; ISO; ISS PMID:12552133
